Disease: Alport syndrome 2
Species: Drosophila melanogaster
Database: Alliance of Genome Resources disease annotations
Description: An Alport syndrome that has material basis in homozygous or compound heterozygous mutation in the COL4A3 or the COL4A4 gene, both of which map to chromosome 2q.
Identifier: DOID:0110033
Synonyms: Alport syndrome 2, autosomal recessive; Alport syndrome type 2; ATS2; autosomal recessive Alport syndrome
Parent terms: is a autosomal recessive disease; is a Alport syndrome
Evidence codes: IEA electronic annotation

Associated genes (2):
- Mpv17 (Mitochondrial inner membrane protein MPV17): implicated via orthology, IEA based on Mpv17 (Mmu)
- Col4a1 (Collagen type IV alpha 1): implicated via orthology, IEA based on COL4A4 (Hsa)
